Relations of Homo sapiens MIDN in curated interaction databases, through Pathway Commons

MIDN interacts with CMTM4 (IntAct/BioGRID) [PMID 32296183]; EGR1 (IntAct/BioGRID) [PMID 28514442, 33961781]; ELAVL1 (BioGRID) [PMID 19322201]; EMILIN1 (BioGRID) [PMID 33961781]; ERCC6L (IntAct/BioGRID) [PMID 28514442, 33961781]; FOSB (BioGRID) [PMID 33961781]; GADD45A (IntAct/BioGRID) [PMID 21900206]; GADD45G (IntAct/BioGRID) [PMID 21900206, 33961781]; GLI2 (IntAct/BioGRID) [PMID 35140242]; KCTD17 (BioGRID) [PMID 33961781]; KRT34 (IntAct/BioGRID) [PMID 32296183]; MAP3K20 (IntAct/BioGRID) [PMID 21900206]; NR4A1 (IntAct/BioGRID) [PMID 28514442, 33961781]; NSUN5P1 (BioGRID) [PMID 33961781]; PLEKHF2 (IntAct/BioGRID) [PMID 32296183]; PSMC1 (IntAct/BioGRID) [PMID 26496610, 33961781]; PSMC2 (BioGRID) [PMID 33961781]; PSMC4 (BioGRID) [PMID 33961781]; PSMD2 (BioGRID) [PMID 33961781]; PTGES3 (BioGRID) [PMID 33961781]; RIGI (BioGRID) [PMID 32513696]; SYNGR3 (IntAct/BioGRID) [PMID 32296183]; TNNC1 (BioGRID) [PMID 33961781]; TRIM55 (IntAct/BioGRID) [PMID 31391242]; TRIM63 (IntAct/BioGRID) [PMID 31391242].
MIDN interacts with UBE2O (BioGRID) [PMID 36273042]; ZNF418 (BioGRID) [PMID 33961781]; ZNRD2 (BioGRID) [PMID 33961781].